Gene set: lin9
Organism: Homo sapiens
Source: Harmonizome dataset GeneRIF Biological Term Annotations
Set type: biological term
Association: gene-biological term associations from literature-supported statements describing functions of genes
Measurement: association by literature curation
lin-9 DREAM MuvB core complex component. This gene encodes a tumor suppressor protein that inhibits DNA synthesis and oncogenic transformation through association with the retinoblastoma 1 protein. The encoded protein also interacts with a complex of other cell cycle regulators to repress cell cycle-dependent gene expression in non-dividing cells. Alternatively spliced transcript variants encoding multiple isoforms have been observed for this gene. [provided by RefSeq, Jul 2012] (NCBI Entrez Gene Database, 286826)

Genes (5):
LIN9, HIF1A, TRMT9B, MYBL2, FOXM1
